sublingual gland primordium
Mus musculus, Alliance of Genome Resources curated wild-type expression

Identifier: EMAPA:17752
Parent terms: is a salivary gland primordium
Child terms with annotated genes: sublingual gland primordium epithelium (6); sublingual gland primordium mesenchyme (4)
Aspect: anatomical structure

Genes expressed here (68):
- Acvr1b (activin A receptor, type 1B): (TS23, RNA in situ) PMID:21267068
- Acyp2 (acylphosphatase 2, muscle type): (TS23, RNA in situ) PMID:21267068
- Adam23 (a disintegrin and metallopeptidase domain 23): (TS23, RNA in situ) PMID:21267068
- Agps (alkylglycerone phosphate synthase): (TS23, RNA in situ) PMID:21267068
- Akr1c6 (aldo-keto reductase family 1, member C6): (TS23, RNA in situ) PMID:21267068
- Atp6v1b1 (ATPase, H+ transporting, lysosomal V1 subunit B1): (TS23, RNA in situ) PMID:21267068
- Barx2 (BarH-like homeobox 2): (TS23, RNA in situ) PMID:21267068
- Bspry (B-box and SPRY domain containing): (TS23, RNA in situ) PMID:21267068
- Cdhr1 (cadherin-related family member 1): (TS23, RNA in situ) PMID:21267068
- Cgnl1 (cingulin-like 1): (TS23, RNA in situ) PMID:21267068
- Chrm2 (cholinergic receptor, muscarinic 2, cardiac): (TS23, RNA in situ) PMID:21267068
- Cldn4 (claudin 4): (TS23, RNA in situ) PMID:21267068
- Clint1 (clathrin interactor 1): (TS23, RNA in situ) PMID:21267068
- Col4a5 (collagen, type IV, alpha 5): (TS23, RNA in situ) PMID:21267068
- Cyp2f2 (cytochrome P450, family 2, subfamily f, polypeptide 2): (TS23, RNA in situ) PMID:21267068
- Dhrs3 (dehydrogenase/reductase 3): (TS23, RNA in situ) PMID:21267068
- Dhx9 (DExH-box helicase 9): (TS23, RNA in situ) PMID:21267068
- Dmp1 (dentin matrix protein 1): (TS22, immunohistochemistry) PMID:25978185
- Dpyd (dihydropyrimidine dehydrogenase): (TS23, RNA in situ) PMID:21267068
- Ehf (ets homologous factor): (TS23, RNA in situ) PMID:21267068
- Epcam (epithelial cell adhesion molecule): (TS23, RNA in situ) PMID:21267068
- Epha2 (Eph receptor A2): (TS23, RNA in situ) PMID:21267068
- Eva1b (eva-1 homolog B): (TS23, RNA in situ) PMID:21267068
- Extl3 (exostosin-like glycosyltransferase 3): (TS23, RNA in situ) PMID:21267068
- Ezr (ezrin): (TS23, RNA in situ) PMID:21267068
- Fbxo32 (F-box protein 32): (TS23, RNA in situ) PMID:21267068
- Fgfr2 (fibroblast growth factor receptor 2): (TS21, RNA in situ) PMID:10821755
- Fndc1 (fibronectin type III domain containing 1): (TS23, RNA in situ) PMID:21267068
- Gpn1 (GPN-loop GTPase 1): (TS23, RNA in situ) PMID:21267068
- Grhl1 (grainyhead like transcription factor 1): (TS23, RNA in situ) PMID:16831572
- H2-Oa (histocompatibility 2, O region alpha locus): (TS23, RNA in situ) PMID:21267068
- Hadh (hydroxyacyl-Coenzyme A dehydrogenase): (TS23, RNA in situ) PMID:21267068
- Hmga2 (high mobility group AT-hook 2): (TS23, RNA in situ) PMID:21267068
- Ier5l (immediate early response 5-like): (TS23, RNA in situ) PMID:21267068
- Ifi44l (interferon-induced protein 44 like): (TS23, RNA in situ) PMID:21267068
- Itga3 (integrin alpha 3): (TS23, RNA in situ) PMID:21267068
- Kat2a (K(lysine) acetyltransferase 2A): (TS23, RNA in situ) PMID:21267068
- Krt13 (keratin 13): (TS23, RNA in situ) PMID:21267068
- Krt18 (keratin 18): (TS23, RNA in situ) PMID:21267068
- Lama5 (laminin, alpha 5): (TS23, RNA in situ) PMID:21267068
- Lamb1 (laminin B1): (TS23, RNA in situ) PMID:21267068
- Lgi2 (leucine-rich repeat LGI family, member 2): (TS23, RNA in situ) PMID:21267068
- Lmnb1 (lamin B1): (TS23, RNA in situ) PMID:21267068
- Map3k1 (mitogen-activated protein kinase kinase kinase 1): (TS23, RNA in situ) PMID:21267068
- Meis1 (Meis homeobox 1): (TS23, RNA in situ) PMID:21267068
- Myh9 (myosin, heavy polypeptide 9, non-muscle): (TS23, RNA in situ) PMID:21267068
- Nectin4 (nectin cell adhesion molecule 4): (TS23, RNA in situ) PMID:21267068
- Nrip1 (nuclear receptor interacting protein 1): (TS23, RNA in situ) PMID:21267068
- Nutf2 (nuclear transport factor 2): (TS23, RNA in situ) PMID:21267068
- Pax9 (paired box 9): (TS23, RNA in situ) PMID:21267068
- Pbk (PDZ binding kinase): (TS23, RNA in situ) PMID:21267068
- Pcdh20 (protocadherin 20): (TS23, RNA in situ) PMID:21267068
- Phlda1 (pleckstrin homology like domain, family A, member 1): (TS23, RNA in situ) PMID:21267068
- Por (cytochrome p450 oxidoreductase): (TS23, RNA in situ) PMID:21267068
- Ppip5k2 (diphosphoinositol pentakisphosphate kinase 2): (TS23, RNA in situ) PMID:21267068
- Prelid2 (PRELI domain containing 2): (TS23, RNA in situ) PMID:19847657
- Prxl2a (peroxiredoxin like 2A): (TS23, RNA in situ) PMID:21267068
- Rab17 (RAB17, member RAS oncogene family): (TS23, RNA in situ) PMID:21267068
- Slc2a1 (solute carrier family 2 (facilitated glucose transporter), member 1): (TS23, RNA in situ) PMID:21267068
- Sox10 (SRY (sex determining region Y)-box 10): (TS23, RNA in situ) PMID:21267068
- Supt16 (SPT16, facilitates chromatin remodeling subunit): (TS23, RNA in situ) PMID:21267068
- Thy1 (thymus cell antigen 1, theta): (TS23, RNA in situ) PMID:21267068
- Tmem14c (transmembrane protein 14C): (TS23, RNA in situ) PMID:21267068
- Trim2 (tripartite motif-containing 2): (TS23, RNA in situ) PMID:21267068
- Uchl5 (ubiquitin carboxyl-terminal esterase L5): (TS23, RNA in situ) PMID:21267068
- Vsnl1 (visinin-like 1): (TS23, immunohistochemistry) PMID:22138150
- Wnt4 (WNT family member 4): (TS22, RNA in situ) PMID:19598129
- Zfp750 (zinc finger protein 750): (TS23, RNA in situ) PMID:21267068

Further genes annotated to more specific terms (8):
- Edar (ectodysplasin-A receptor)
- Fap (fibroblast activation protein)
- Eda (ectodysplasin-A)
- Axin2 (axin 2)
- Alcam (activated leukocyte cell adhesion molecule)
- Dsp (desmoplakin)
- Sned1 (sushi, nidogen and EGF-like domains 1)
- Foxi3 (forkhead box I3)
